Organism: Homo sapiens
Source: ChEA3 tissue library, innate immunity
Content: genes co-expressed with the factor in samples of this tissue

Co-expressed genes (300):
ANKRD33, TRIM71, MMRN2, HBE1, CA4, RP11-529I21.2, KIF26A, H2BP1, RYR1, KRTAP10-13P, KRTAP4-8, ADRA2C, EGFL7, LIN28A, FGL1, MTRNR2L4, TMIGD3, KRTAP4-4, KRT8P8, PYGL, JPH2, CLCA2, ASGR2, CLCA1, FAM53C,
CEMIP2, IGF2BP3, SERTM2, LDLR, TMEM97, CABLES1, H2BP2, RP11-20B24.3, FGFR4, TNNC1, SLC28A1, CCNG1, STYXL2, GLULP6, ZNF732, PCDH12, ENTPD8, IGF2BP1, H2BC6, RP11-309L24.6, EPS15, PAQR7, SACK1B, RP11-580J4.1, MTUS1,
LRRC4, PRKCA, H3C12, IPCEF1, H2AC12, SAPCD2, FBXO17, EGR3, SHMT1, H2BC18, MTRNR2L6, HMGA2, IL6ST, FADS2, TNNI3, FASN, DOCK6, SPANXN4, APOA4, ACLY, PRG3, TESC, PLCXD1, MAGEA4, PTPRH,
HIP1, CMTM5, MAGEA5P, NID1, PGA5, CDH5, B3GNT5, PACSIN3, GLP1R, RP11-1100L3.4, KCNG3, SLC7A2, LAMC3, KLRG2, RASGEF1C, SOX18, ABCC4, HPGDS, ATP1B1, MAGEA2B, TBX3, STON2, AXL, CTD-2396E7.7, TLX1,
RP11-478C6.6, CTC-360G5.8, RP11-1012A1.7, ACTL8, CPNE7, CTTNBP2, EPHA8, H3C15, H3C14, DIP2B, NRP1, CASP12, NR4A1, MEF2C, FGG, FGA, S100A1, H2AC18, RP11-359E7.3, FADS1, NT5DC2, PIGR, APOC3, LRIG3, SFMBT2,
TCF15, ANKRD9, NEUROG3, BNIP3P39, MARK2P17, MPI, GPRC5C, DIP2A, MAF, RAP2A, INPP4B, F2RL3, PCM1, RABEP1, IQGAP3, PTP4A3, HMGB1P41, SELP, TFAP2C, IDH1, AHSG, SLC39A10, NPW, H2BC12L, PSMC4,
EIF2S3, GATM, SDHDP2, DAB2, PIKFYVE, PDE6B, MRPL50P2, CBS, MTND1P19, ARHGAP6, AC005307.3, AC010240.2, TRMT112P4, SHE, CLTC, JAG2, RHOB, RP5-877J2.1, LDHAP7, ACSS2, TAL1, GGT5, TRIM39-RPP21, YOD1, TBC1D3P1,
GSTA4, RP11-317B3.2, MYRF, POLE, HSP90AB2P, SALL4, NYNRIN, MTRNR2L8, SLX4, ANLN, CCDC170, H2AC8, DPP4, TTC4P1, TDRD10, GCNT1, MDM2, MTR, OR7E109P, RP11-746P2.6, GAPVD1, KPNA6, SLC29A2, EEF2, CDC14B,
SPRY4, KRT16P3, LRPPRC, RAB3IL1, AKR7A2P1, PIK3C2B, GNPDA1, MMD, PFAS, SLC22A31, MEIOB, SUCLG2, FSTL4, RPP25, KLHL15, BCAM, RPL7A, H2AC4, EPCAM, SEMA4C, CLCN5, RAC3, MTAP, H2BC15, NEFH,
DHCR7, RHOT1P3, H3C13, RMND5A, ECEL1P3, PPP1CC, GABRE, ABC7-42404400C24.1, USP9X, PYCR1, STIL, H3C4, IDI1, AC010646.3, MKNK1, RP11-331F4.1, LPAR6, EPHB3, STARD13, SUSD3, SLC37A4, HELZ, DHTKD1, CD36, CSNK1A1,
PIK3C2A, KANK2, CTSC, RP11-444C12.1, RP3-323K23.3, ERLIN2, CNNM1, NUFIP2, TRAP1, MTHFR, OR2B2, NPM1P10, PPP1R10, SEC14L1, S100Z, ROR2, DUSP3, MTHFD1L, CA8, DEPDC1, VN1R17P, SERPINH1, SPATA8, IRAG1, APBB3,
ALDH18A1, KRT18, RLIM, FECH, FGB, ATP8B4, FLNC, DENND1A, LRP5, RP11-137J7.3, RHOBTB1, LYVE1, NPM1P48, THPO, GPR34, DDX3X, H2AC14, ARID3B, RANBP2, SPRED1, PEAR1, ATP7A, PGA4, MCFD2, RBPJ

Transcription factor: LIN28B (lin-28 RNA binding posttranscriptional regulator B)
